# regulation of toll-like receptor 3 signaling pathway

Organism: Gallus gallus
Source: Gene Ontology annotations
Aspect: biological process
Evidence codes: IEA electronic annotation

Any process that modulates the frequency, rate, or extent of toll-like receptor 3 signaling pathway.

Genes annotated directly (1):
- SRC (SRC proto-oncogene, non-receptor tyrosine kinase): involved in, IEA

Further genes annotated to more specific terms (7):
TNFAIP3, UBQLN1, WDFY1, PTPN22, IFNW1, TRIM3, RNF170

Identifier: GO:0034139
Synonyms: regulation of TLR3 signaling pathway; regulation of toll-like receptor 3 signalling pathway
Parent terms: is a regulation of cytoplasmic pattern recognition receptor signaling pathway
Regulates: regulates toll-like receptor 3 signaling pathway
Child terms with annotated genes: negative regulation of toll-like receptor 3 signaling pathway (3); positive regulation of toll-like receptor 3 signaling pathway (4)
